Transcription factor: Klf9 (Kruppel-like transcription factor 9)
Species: Mus musculus
Database: TFLink, small-scale evidence

Targets (1):
- Txnrd2 (thioredoxin reductase 2): inferred by curator [TRRUST]; PMID 29087512, 24613345
